Disease: Fanconi anemia complementation group V
Species: Homo sapiens
Database: Rat Genome Database disease ontology annotations
Description: A Fanconi anemia that has material basis in homozygous mutation in the MAD2L2 gene on chromosome 1p36.
Identifier: DOID:0111080
Synonyms: Fanconi anemia of complementation group V; FANCV; MAD2L2-RELATED CONDITION
Parent terms: is a autosomal recessive disease; is a Fanconi anemia
Evidence codes: IAGP association of genotype and phenotype

Genes annotated directly (1):
- MAD2L2 (mitotic arrest deficient 2 like 2): IAGP from OMIM; IAGP from ClinVar PMID:25741868; IAGP from ClinVar PMID:27500492; 1 more
